Organism: Homo sapiens
Source: ChEA3 tissue library, liver
Content: genes co-expressed with the factor in samples of this tissue

Co-expressed genes (300):
EPOP, KLHL14, AC018463.5, DHRS2, ETV4, TAS1R1, SP5, GPHA2, AP000351.13, RP11-241F15.7, NR5A1, CACNA2D4, HOXD1, FAM181A, CYP2W1, AIFM3, SNX5, SOX12, RP11-146E13.5, PRPF6, NALF2, PYCR1, DQX1, RALY, COL9A3,
ISL2, KB-1125A3.14, C20orf204, CRLF1, S100A1, RAD1P1, SNRPB, GALR2, FOXRED2, SMYD5, MAMSTR, SLC22A31, EIF4EBP2P1, AP000350.7, CPNE1, TSPY5P, RP11-496I2.5, LACTBL1, RCOR2, ATIC, BPIFB6, EML4, SPMIP9, FOXK2, CEP131,
SMPD4, DGKK, IL17B, HNRNPA3, SPHK1, TMEM59L, IGLVIVOR22-1, TMEM221, GNG4, ANO7, WDR46, TEAD4, PLK1, PPM1G, DDX27, IPO4, CASKIN1, ASPSCR1, RIPPLY2, CCDC86, AC254952.1, SOX9, RPL27, ISM2, ZBTB12,
SEPTIN9, GPR119, CTB-50L17.10, FDXR, MAP7D2, RP11-179H18.5, RPS10, EHMT2, RP11-1281K21.1, NT5DC2, CCDC137, RP11-241F15.9, FAM43B, CDC37, ARFGAP1, TEX19, TMEM278, ALYREF, KRTAP3-1, RP11-344E13.1, NUCLEOLIN, CCT7, TRIM71, NSMF, LMNB2,
EIF3C, CHCHD2P1, DNAH17, HMX2, TGIF2, KRT37, CYCSP6, RP11-261B23.1, MCM3, TEDC2, PRSS56, ZNRF3, SGTA, RP13-395E19.2, COX7BP1, KISS1R, SLC4A11, RAVER1, PLCG1, TOMM34, HOXD4, MNX1, RMI2, PLAGL2, ETV5,
FERMT1, CBX8, KREMEN2, PHYHIPL, CDT1, TMEM201, RP4-595K12.2, BAG6, OLA1, COLGALT2, SNX18P12, HSP90AB1, IGHV3-79, NPM3, RP11-168A11.4, LGR5, STK32C, VARS1, LGALS7B, NOB1, IGHVII-78-1, KHSRP, RP11-328P23.3, CTD-2224J9.4, COASY,
PKN1, KB-1125A3.13, SRY, SEMA6B, FBL, CARM1, GMPR2, OTX1, POU4F1, RPS7, ERCC2, SBK2, MYOM3, ZNF503, ZNF444P1, CSNK1G2, SMARCD2, NOL7, POLR3E, RNF31, CFAP144, RPS15A, MADCAM1, CERS1, SLC25A6,
ABCD1, FOXQ1, AHSA1, ZNF890P, MPHOSPH10, RANBP3, LCN15, SEMA3B, PRMT5, CABIN1, ZCCHC3, SRM, CTD-2542C24.14, EEF1E1P1, ZNF219, AC090774.2, PRMT1, AURKA, EIPR1, NPM2, TMEM121, PTCHD4, CNP, CSNK2B, ABCF1,
MRGBP, SNX18P3, NAGPA, PEG3, SAPCD2, IGF2BP1, RPL23, LCE2C, E2F1, VN1R108P, PSMB5, RP11-424C20.2, RP13-685P2.7, OXA1L, SSC4D, DOK6, MIOX, VAX2, CTC-448F2.6, FTLP12, MAGEF1, ARID3A, THAP4, CHMP4B, AHCY,
MYBPHL, TMEM89, UCKL1, NUDC, CARD9, EIF2B4, VIL1, DGAT2L7P, RP11-23J9.3, MAST1, FGFR4, MRGPRX4, RP11-674E16.1, SLC39A4, BYSL, PIAS4, AIFM2, HOXA3, FTSJ3, ANKRD65, TPD52L2, SSB, RPTOR, SCAMP5, RTEL1,
FGF17, CYB5B, ALDH18A1, STK25, AC104057.1, STARD7, KAZN, NLE1, ACD, RECQL4, BPIFB2, EFNA2, RPS3AP24, DOHH, FAM169A, CPSF4L, BMP4, PKD1P5, VARS2, ATAD3B, DUX4L32, PTBP1, LRRC59, SLC16A3, POLR2D,
XPO5, LRP4, RAD54L, DLX6, EIF3G, TOMM20, MYBBP1A, GORASP2, TRMT6, LSM14B, RSL1D1, SH3GL1, SEC13, SAP130, CIMIP2B, CHRND, TRPC4AP, TTLL4, GDF1, PEG10, CCT4, BNIP3P2, HNRNPM, RP11-296A16.1, TIGD3

Transcription factor: TLX2 (T cell leukemia homeobox 2)
